# LRRFIP1 (LRR binding FLII interacting protein 1)

Organism: Homo sapiens
Source: TFLink, small- and large-scale evidence

Targets (2):
EGFR, TNF
